Gene list: Cytokine Storm
Species: Homo sapiens
Database: Harmonizome dataset DisGeNET Gene-Disease Associations
Link: https://www.disgenet.org/browser/0/1/0/C0919747
Set type: disease
Association: gene-disease associations curated from genetic association studies
Measurement: genetic association by data aggregation from genome-wide association and other genetic association studies

Genes (94):
HAVCR1, NR1I3, VNN1, HAVCR2, DGKZ, IFNG, SLC15A4, MLYCD, IFNA1, IL1B, ANXA5, F2R, IL6, DPP4, TLR2, CCL5, TIMELESS, VNN2, IL33, CASR, GOT2, HDAC8, ARID5A, AGT, SERPING1,
FOXP3, LTA, IFNB1, TLR4, GPR174, IGFBP7, CSF2, IL1RN, CXCL10, IL17A, ITGAM, ARR3, FHL3, MBTPS1, APC, LEP, SLC40A1, GSR, ITGB2, CD28, PRDX2, TYROBP, KLF2, SARS1, LGALS1,
MPO, IL7, CD300LB, SLC5A5, ABCF1, CD38, IL17F, TRIM72, OSM, JAK2, IFITM3, HMGB1, CXADR, TLR7, TNF, PRKAR1A, TRIM13, SOCS4, LRPPRC, IL10, SPG7, SIGMAR1, IL18, GPT, MMP1,
TICAM1, ALB, IFNA13, IL6ST, CCR2, IFNGR1, SARS2, CLEC11A, MUC1, LGALS9, F2, LGALS3, IRF5, TRIM69, NLRP3, ARHGEF5, MAPK14, SOCS3, DNASE2
